Organism: Mus musculus (genes given as human orthologs)
Source: Harmonizome dataset ChEA Transcription Factor Binding Site Profiles
Set type: transcription factor binding site profile
Association: gene-transcription factor binding site profile associations from low-throughput or high-throughput transcription factor functional studies
Measurement: association by data aggregation

Genes (2254):
AACS, AAGAB, AAK1, AAR2, ABCC1, ABCD1, ABCF3, ABCG1, ABHD1, ABHD13, ABHD18, ABHD4, ABI2, ABL2, ABLIM2, ACAD9, ACAP3, ACBD3, ACBD5, ACBD6, ACKR4, ACSL1, ACTL6A, ACTR3B, ACTR5,
ADAM10, ADAMTS10, ADAMTSL2, ADAT3, ADCK1, ADCK2, ADCK5, ADCY6, ADGRE4P, ADGRG5, ADH5, ADIPOR1, ADISSP, ADK, ADPGK, ADRM1, ADSL, AEBP2, AFF4, AFG3L1P, AGAP1, AGBL5, AGFG1, AGPAT1, AGPAT4,
AGPAT5, AGPS, AHDC1, AHI1, AHNAK, AHSA1, AIM2, AK2, AKIP1, AKR1B10, AKT1S1, ALDH9A1, ALG1, ALG10B, ALG11, ALG13, ALG5, ALKBH1, ALMS1, ALOX5AP, AMACR, AMIGO1, AMMECR1L, AMZ2, ANAPC10,
ANAPC11, ANAPC13, ANAPC4, ANGEL2, ANGPTL2, ANKFY1, ANKHD1, ANKLE1, ANKRD16, ANKRD27, ANKRD52, ANKS1A, ANO6, ANO8, ANP32A, ANP32E, ANPEP, ANXA2, AP1B1, AP1G1, AP1M1, AP1S2, AP3B1, AP3S1, AP5Z1,
APBB1IP, APC, APH1A, APOBR, ARF6, ARFGEF2, ARHGAP1, ARHGAP18, ARHGAP30, ARHGAP39, ARHGAP6, ARHGAP9, ARHGEF2, ARHGEF3, ARHGEF4, ARID1B, ARID3A, ARID4A, ARL5B, ARL8A, ARL8B, ARL9, ARMC10, ARMC7, ARMC9,
ARNT, ARPC1B, ARPC2, ARPC3, ARPC4, ARPC5, ARPC5L, ARPP19, ARRB2, ARSG, ARV1, ASAP3, ASCC1, ASCC2, ASPH, ASPM, ASPNAT, ASXL2, ATAD2B, ATG101, ATG16L1, ATG2A, ATG4B, ATG5, ATG7,
ATIC, ATL1, ATL3, ATP10D, ATP13A1, ATP2A3, ATP6V0A2, ATP6V0E1, ATP6V1B2, ATPAF1, ATRN, ATXN10, AUNIP, AUP1, AURKAIP1, AVL9, AXIN1, AZI2, B2M, B3GALNT2, B4GALT3, B9D2, BABAM2, BACH1, BAD,
BAG6, BAIAP2, BAMBI, BAZ2A, BBOF1, BBS10, BBS9, BCAS3, BCAT2, BCKDK, BCL10, BCL11A, BCL2L11, BCL2L13, BCL2L2, BCL7B, BCLAF1, BCORL1, BCS1L, BEND3, BFAR, BFSP2, BHLHE40, BICD1, BIRC5,
BLTP2, BMP8A, BNIP1, BOLA2, BOLA3, BORCS8, BPI, BRAP, BRAT1, BRCA2, BRD9, BRK1, BRMS1L, BSDC1, BSG, BTBD2, BTG1, BTNL2, BTRC, BUB3, BUD13, BZW1, C16orf54, C18orf32, C19orf47,
C1orf159, C1orf35, C1orf52, C1orf74, C2orf42, C2orf69, C5orf24, C5orf34, C6orf118, C6orf120, C6orf62, C7orf25, C9orf40, CA2, CAB39, CABLES1, CACFD1, CACNA1G, CACNB3, CAD, CALM1, CALU, CAMK2G, CAMKMT, CAMLG,
CAPN10, CAPZA2, CARF, CASP3, CASP6, CASP7, CASP8, CASP9, CBFA2T2, CBFB, CBR4, CBX3, CC2D1B, CCDC125, CCDC126, CCDC134, CCDC137, CCDC138, CCDC171, CCDC181, CCDC51, CCDC71L, CCL2, CCM2, CCNC,
CCND3, CCNE2, CCNL2, CCNT2, CCNYL1, CCP110, CCPG1, CCT4, CD101, CD151, CD164, CD244, CD300A, CD48, CD84, CDC16, CDC25B, CDC37L1, CDC42EP1, CDC42SE1, CDC7, CDCA5, CDCA7, CDCA7L, CDHR4,
CDHR5, CDK11B, CDK19, CDK5RAP3, CDK6, CDK8, CDKL3, CDKN1B, CEBPB, CEBPD, CECR2, CEP83, CEP85, CERS2, CERS4, CERT1, CFAP410, CFL1, CGAS, CGGBP1, CHAF1A, CHAMP1, CHCHD7, CHD7, CHD9,
CHMP1B, CHMP3, CHORDC1, CHP1, CHPF2, CHRAC1, CHSY1, CIAO3, CIBAR2, CIC, CISD3, CITED2, CIZ1, CKS2, CLASP1, CLBA1, CLCF1, CLDND1, CLEC16A, CLHC1, CLIC1, CLINT1, CLK2, CLN8, CLPP,
CLSTN1, CLTA, CLYBL, CMAS, CMTM6, CMTR1, CMTR2, CNBD2, CNEP1R1, CNIH4, CNKSR3, CNNM1, CNNM2, CNNM3, CNOT11, CNOT8, CNR2, CNST, CNTLN, COA7, COA8, COASY, COG1, COG2, COG4,
COG5, COG8, COLGALT1, COLGALT2, COMMD10, COMMD2, COP1, COPA, COPB2, COPG1, COPS6, COPS8, COQ10B, CORO1B, COX14, COX17, COX4I1, COX5A, COX5B, CPEB2, CPLANE1, CPNE2, CPSF7, CRCP, CREBRF,
CREG1, CRIPT, CRK, CRTC2, CRYGN, CSDE1, CSE1L, CSF1R, CSF3R, CSNK1G1, CSNK2A1, CSRP1, CSTF2, CSTF3, CTBS, CTC1, CTCF, CTDSPL2, CTNNA1, CTSC, CTU2, CUL2, CUL7, CUTC, CUX1,
CXCR5, CYB5B, CYB5R1, CYB5R3, CYB5R4, CYFIP1, CYLD, CYP20A1, CYTH4, CZIB, D2HGDH, DAAM1, DAND5, DAP, DAPK1, DAXX, DAZAP1, DAZAP2, DBNL, DBR1, DCAF8, DCK, DCP1A, DCP1B, DCPS,
DCST1, DCTD, DCTN4, DCTN5, DDA1, DDIT3, DDX11, DDX27, DDX31, DDX39A, DDX39B, DDX41, DDX42, DDX46, DDX51, DDX55, DEDD, DELE1, DENND10, DENND1B, DENND4A, DENND4B, DEPDC1, DEPDC5, DERA,
DHPS, DHRS9, DHX16, DHX34, DHX35, DIMT1, DISC1, DLEC1, DLG4, DLGAP4, DLST, DMAC2L, DNAAF5, DNAJB1, DNAJB11, DNAJB12, DNAJB2, DNAJB6, DNAJC11, DNAJC14, DNAJC25, DNAJC3, DNAJC5, DNAL1, DNASE2,
DNM2, DNMT3A, DNMT3B, DOC2B, DOCK1, DOCK8, DOHH, DOK2, DOT1L, DPH7, DPP8, DR1, DRC8, DROSHA, DTNB, DTWD1, DUS2, DUS3L, DUSP26, DUSP4, DUSP6, DUT, DVL2, DVL3, DXO,
DYNC1H1, DYNLT1, DYNLT2B, DYNLT4, DYRK1A, E2F4, E2F5, EAF1, EBAG9, EBI3, EDEM1, EDEM3, EEA1, EEF1B2, EEF1G, EEF2, EEIG1, EFL1, EFR3A, EHD1, EID1, EIF1, EIF1AD, EIF1AX, EIF2A,
EIF2AK3, EIF2B2, EIF2B5, EIF3K, EIF3L, EIF4A2, EIF4B, EIF4E2, EIF4EBP1, EIF4G1, EIF5, EIF5A2, EIF5B, EIF6, EIPR1, ELF1, ELFN1, ELK4, ELL, ELMO1, ELOVL1, ELOVL5, ELOVL6, ELP2, EMC2,
EMC7, EMILIN1, EML3, EML4, ENC1, ENDOG, ENG, ENO1, ENOPH1, EP300, EPHB4, EPN1, EPSTI1, ERCC5, ERGIC1, ERGIC3, ERLIN2, ERO1B, ESYT2, ETNK2, ETV3, EVA1B, EVX2, EXOC3L1, EXOSC5,
EXOSC6, EXOSC7, F12, F2RL3, F8A1, FAAP20, FABP5, FADS2, FAF1, FAF2, FAM120B, FAM133B, FAM163A, FAM174A, FAM174C, FAM217B, FAM219A, FAM219B, FAM234B, FAM32A, FAM43A, FAM53C, FAM91A1, FANCE, FANCI,
FANCL, FARS2, FARSA, FASTKD2, FASTKD3, FAU, FBL, FBXL14, FBXL4, FBXO21, FBXO22, FBXO42, FBXO7, FDXACB1, FEM1A, FES, FFAR4, FGD1, FGD2, FGFR1OP2, FGFR3, FHL3, FIBP, FIP1L1, FKBP1A,
FKBPL, FKTN, FLOT1, FMC1, FMNL1, FN3K, FN3KRP, FNBP4, FNDC10, FNDC11, FOS, FOSL2, FOXJ3, FOXN2, FRAT1, FRMD6, FRS3, FTH1, FTO, FUBP1, FUBP3, FXR2, FYTTD1, FZD2, FZD4,
G2E3, G3BP1, G6PC3, GABARAP, GABARAPL2, GABBR1, GADD45G, GALNT10, GALNT11, GALNT2, GALNT4, GALT, GARIN5A, GARS1, GATB, GCAT, GCC2, GCLC, GCLM, GDAP2, GDI2, GDPD5, GDPGP1, GEMIN8, GET1,
GFM1, GGCX, GGT5, GID4, GIGYF2, GIMAP1, GIN1, GINS3, GIPC1, GIT1, GJD3, GK5, GLB1, GLCCI1, GLE1, GLIPR2, GLRX2, GLRX5, GLUD1, GLUL, GMFG, GMIP, GMPPB, GMPR, GMPR2,
GMPS, GNA15, GNG10, GNL1, GNL2, GNPAT, GOLPH3, GORASP2, GP9, GPAA1, GPAT3, GPATCH2L, GPD2, GPN1, GPN2, GPR107, GPR160, GPR39, GPS2, GPSM1, GPSM3, GPT2, GRHPR, GRK4, GRM4,
GSE1, GSK3B, GSR, GSTO2, GTF2A2, GTF2E2, GTF2H1, GTF2H3, GTF2H5, GTF2IRD2, H2AC13, H3C10, H3C6, H3C8, H4C11, HACD2, HACE1, HAPSTR1, HARBI1, HAT1, HAUS2, HBS1L, HCFC1R1, HCFC2, HCLS1,
HDDC2, HDHD2, HEATR6, HEMK2, HERC4, HES7, HEXA, HEXD, HEXIM1, HGF, HGH1, HHEX, HIBCH, HIC1, HIC2, HINT1, HLA-A, HLA-DOA, HM13, HMCES, HMG20A, HMGA1, HMGCL, HMGXB4, HMOX2,
HNRNPA3, HNRNPF, HNRNPH1, HNRNPH2, HNRNPUL2, HOMER3, HP1BP3, HPCAL1, HPF1, HPRT1, HPS4, HPS6, HS6ST1, HSBP1, HSD3B7, HSF1, HSPA5, HSPBAP1, HTATSF1, HTT, HYAL2, HYI, HYOU1, HYPK, ICMT,
IDH3A, IDNK, IDUA, IER2, IER3IP1, IFFO1, IFI35, IFNAR1, IFNGR2, IFRD2, IFT122, IFT25, IFT38, IFT52, IFT88, IGFBP4, IGSF8, IKBKG, IKZF1, IL17RD, IL1R2, IL21R, IL4I1, IL6, IL6R,
ILF3, IMMP2L, IMMT, IMP3, IMP4, IMPACT, INF2, ING3, ING4, INPP5D, INTS12, INTS7, IPO7, IQGAP3, IRAG2, IRAK1BP1, IRAK2, IRAK4, IREB2, IRF1, IRF2, IRF5, IRF9, IRGQ, IRX5,
ISG20L2, ISL2, ISYNA1, ITGA6, ITGAL, ITGAV, ITGAX, ITGB2, ITGB3, ITPKA, ITPKB, ITPR1, ITPR3, ITPRID2, IVNS1ABP, IWS1, JDP2, JMJD1C, KAT14, KAT2B, KAT6A, KATNA1, KATNIP, KCNC3, KCNJ2,
KCTD6, KCTD9, KDELR2, KDM1B, KDM5A, KHDC4, KHNYN, KIAA0319L, KIAA1328, KICS2, KIDINS220, KIF15, KIF18A, KIF20B, KIF3B, KIFC1, KIN, KISS1R, KIZ, KLF11, KLHDC1, KLHDC10, KLHDC2, KLHL12, KLHL21,
KLHL36, KLHL42, KLK8, KRABD3, KRR1, KRTCAP2, KTI12, LAMP1, LAMTOR4, LAMTOR5, LAPTM5, LARP4, LASP1, LBH, LCE1B, LCP1, LDAH, LDOC1, LETM2, LGTN, LILRB3, LIMD1, LIMS1, LIN7C, LMBRD1,
LMBRD2, LMTK2, LOC102288414, LPAR5, LPCAT3, LPGAT1, LPXN, LRP10, LRP11, LRRC14, LRRC20, LRRC23, LRRC25, LRRC27, LRRC40, LRRC45, LRRC59, LRRC8C, LRRFIP1, LRRIQ3, LSM1, LSM10, LSM4, LSS, LTA4H,
LTAP1, LTB, LTB4R, LTC4S, LTO1, LUC7L, LUZP1, LY6G6F, LY96, LYAR, LYL1, LYN, LYRM2, LYSMD3, LYST, LZIC, MACROD1, MAD2L1, MAD2L2, MAEA, MAF1, MAFF, MAFK, MAIP1, MALT1,
MAN2A1, MAN2B1, MANBA, MANF, MAP1A, MAP1LC3B, MAP2K7, MAP3K11, MAP3K2, MAP3K20, MAP3K3, MAP4, MAP4K1, MAPK1, MAPK13, MAPK14, MAPK1IP1L, MAPK3, MAPK9, MAPRE1, MAPRE2, MAPT, MARS1, MARS2, MARVELD1,
MATCAP2, MATK, MATN1, MATR3, MBD2, MBD5, MBLAC2, MBNL1, MBTD1, MCAM, MCL1, MCM5, MCOLN1, MCPH1, MCTP1, MCTS2, MDC1, MDN1, MEA1, MEAF6, MED12, MED13L, MED28, MED30, MED4,
MED8, MEF2D, MEIOB, MESD, METRNL, METTL16, METTL23, METTL2A, METTL8, MFAP3, MFSD1, MFSD12, MGA, MGAT1, MGAT2, MGME1, MIB1, MICU1, MIF, MINPP1, MIPEP, MIR142, MIR155, MIR210, MIR219A1,
MIR27A, MIR423, MIR449B, MIR484, MIR718, MIS12, MKNK1, MKS1, MLF2, MNT, MOB1A, MOB1B, MOB4, MOCS1, MON1B, MORC3, MORN1, MORN2, MOSPD3, MPC2, MPHOSPH8, MRM3, MRPL1, MRPL12, MRPL20,
MRPL23, MRPL34, MRPL52, MRPL55, MRPL57, MRPL58, MRPL9, MRPS15, MRPS18A, MRPS23, MRPS35, MRPS9, MRRF, MSH2, MSH6, MT3, MTA1, MTA2, MTBP, MTF1, MTFMT, MTG2, MTHFD2L, MTHFR, MTMR2,
MTMR4, MTMR6, MTNAP1, MTO1, MTSS2, MUL1, MUM1, MUTYH, MVB12A, MXI1, MYADM, MYBBP1A, MYBL2, MYCBP, MYG1, MYL12B, MYNN, MYO1F, MYO5A, MYO6, MYO9B, MYPOP, N4BP2, NAA20, NAA38,
NAA60, NAA80, NAGK, NANS, NAPG, NAPSA, NARF, NBR1, NCAPD3, NCBP2, NCEH1, NCF2, NCF4, NCKAP1L, NCOA3, NDC1, NDE1, NDNF, NDUFA7, NDUFAF7, NDUFB2, NDUFB5, NDUFB7, NDUFB9, NDUFS2,
NECAP1, NEDD4, NEK1, NELFE, NEMP2, NEURL4, NFAT5, NFATC3, NFKBIE, NFRKB, NFU1, NFX1, NIBAN1, NIBAN2, NIP7, NIPSNAP3B, NKIRAS1, NKIRAS2, NKX2-2-AS1, NMD3, NME4, NME6, NME7, NMNAT3, NOCT,
NOL10, NOL12, NOL3, NOL9, NOLC1, NOMO1, NOP2, NOP56, NOP9, NOPCHAP1, NOSIP, NOTCH4, NPHP3, NPTN, NR0B2, NR1H3, NR2C2, NR2C2AP, NRBP1, NRDC, NRM, NSFL1C, NSL1, NSUN2, NT5DC3,
NT5M, NTAN1, NTHL1, NUB1, NUBP1, NUDT1, NUDT18, NUDT21, NUDT8, NUFIP2, NUMA1, NUP155, NUP214, NUP93, NUPR2, NUS1, NUTF2, NXF1, NXT1, NYNRIN, OARD1, OAZ1, OCEL1, ODAD4, ODC1,
OGFOD1, OGFR, OGG1, OMA1, ONECUT3, OPA3, OR6K2, ORAI1, ORAI3, ORC6, ORMDL1, OSBPL2, OSGIN1, OSTM1, OTUD5, OXA1L, OXNAD1, P2RX4, P2RX7, PACC1, PACRGL, PADI2, PAIP2, PAK1IP1, PAN3,
PANK2, PANK3, PAOX, PAPOLA, PAQR7, PAQR8, PARD6B, PARG, PARM1, PARP11, PARP4, PARP6, PARS2, PBDC1, PBX4, PCK2, PCM1, PCNX4, PCSK7, PCYT1A, PDCD11, PDCD4, PDCD7, PDCL3, PDIA3,
PDK1, PDP2, PDPR, PDSS1, PDSS2, PDXP, PEF1, PEG10, PELI1, PEPD, PER1, PES1, PET117, PEX10, PEX6, PF4, PFDN2, PFDN5, PGAM1, PGAP6, PGBD5, PGGHG, PGK1, PGLS, PGM1,
PGM2, PGP, PGS1, PHAX, PHB2, PHETA2, PHF12, PHF14, PHF20L1, PHF23, PHF8, PHKB, PHKG2, PHLDA3, PHLDB3, PHLPP2, PHRF1, PHYH, PI16, PI4KB, PIAS2, PICALM, PICK1, PIGC, PIGG,
PIGK, PIGL, PIGM, PIGT, PIH1D1, PIK3C2B, PIK3IP1, PIKFYVE, PIM1, PIN1, PIP4K2B, PIP4P2, PIP5K1C, PITPNA, PKD1, PKM, PKMYT1, PLA2G2E, PLAT, PLCG2, PLD2, PLD4, PLEKHA3, PLEKHA4, PLOD3,
PLPBP, PLPP5, PLPP6, PLRG1, PLSCR1, PLVAP, PLXNA2, PMPCA, PNPLA2, PNPLA8, POC1A, POFUT2, POFUT4, POGLUT3, POGZ, POLD4, POLDIP2, POLR1D, POLR1E, POLR1F, POLR2C, POLR2H, POLR2I, POLR3E, POLR3K,
POR, PPA1, PPA2, PPAN, PPARD, PPDPF, PPFIA3, PPFIBP1, PPIB, PPID, PPIG, PPIL4, PPM1A, PPM1D, PPM1H, PPM1L, PPP1CA, PPP1CB, PPP1CC, PPP1R15B, PPP1R16A, PPP1R16B, PPP1R18, PPP1R1A, PPP1R21,
PPP1R35, PPP2CA, PPP2CB, PPP2R1B, PPP2R2D, PPP2R5A, PPP2R5C, PPP3CA, PPP3R1, PPP4R3B, PPRC1, PPTC7, PRAM1, PRELID1, PREP, PRKAB2, PRKACA, PRKCQ, PRKCSH, PRKDC, PRKN, PRMT7, PRMT9, PROS1, PRP4K,
PRPF19, PRPF31, PRPF39, PRPF4, PRPF6, PRPS1, PRR13, PRR14, PRR5, PRR7, PRRG2, PRTN3, PSKH1, PSMA5, PSMA6, PSMB2, PSMB8, PSMC2, PSMD12, PSMD13, PSMD14, PSMG4, PSRC1, PSTPIP1, PTAFR,
PTER, PTGIR, PTGR2, PTGS1, PTGS2, PTPA, PTPN1, PTPN18, PTPN6, PTPN7, PTPN9, PTRH1, PUM2, PURB, PUS10, PWP1, PWWP2A, PXN, PYCR2, PYGB, R3HCC1L, R3HDM1, RAB29, RAB2A, RAB33B,
RAB34, RAB35, RAB38, RAB3GAP2, RAB3IL1, RAB43, RAB4A, RAB6A, RAB8A, RABEP1, RABEP2, RABIF, RACK1, RAD1, RAD23B, RAD51, RAD54B, RAE1, RAET1E, RALY, RAMP2, RAN, RANBP2, RANBP3, RAP2A,
RAP2B, RARA, RARS2, RASAL1, RASGRP4, RASL11A, RBBP7, RBL2, RBM12B, RBM22, RBM25, RBM33, RBM38, RBX1, RC3H1, RCAN2, RCBTB1, RCL1, RCN2, RCOR1, RDH10, RDH14, RDM1, REEP4, RELA,
RELL2, RELT, RENBP, REST, RETREG2, RFC2, RFX1, RFX7, RGL2, RGP1, RGS14, RHBDD2, RHBG, RHOBTB1, RHOH, RHPN2, RIC8A, RIC8B, RICTOR, RINL, RINT1, RIOK1, RIOK2, RIOX1, RIOX2,
RIPOR1, RMC1, RMI1, RMI2, RMND1, RMP64, RNASEH1, RNASEH2C, RNASEK, RNF113A, RNF114, RNF13, RNF135, RNF138, RNF139, RNF14, RNF168, RNF170, RNF20, RNF31, RNF34, RNF4, RNF41, RNF8, RNGTT,
RNMT, RNPS1, RNU7-1, RPAP2, RPE, RPL10, RPL13, RPL14, RPL17, RPL18, RPL21, RPL22L1, RPL27, RPL28, RPL31, RPL35A, RPL36, RPL36A, RPL37A, RPL38, RPL5, RPL6, RPL8, RPLP2, RPN2,
RPP14, RPS15, RPS16, RPS21, RPSA, RPTOR, RPUSD4, RRAGA, RRAGB, RRAGC, RRN3, RSL24D1, RSPH3, RSPRY1, RTF2, RTN4, RTTN, RUFY4, RUNDC1, RWDD4, RXRB, S100A4, SAMD14, SAMD8, SAP130,
SAP18, SAP30L, SAR1A, SARAF, SASH3, SASS6, SCAF8, SCAMP2, SCAP, SCARNA17, SCARNA2, SCCPDH, SCO1, SCYL3, SDCBP, SDCCAG8, SDHB, SEC11C, SEC14L2, SEC23IP, SEC24C, SEC61B, SEC63, SECISBP2, SEH1L,
SELENOK, SELENOS, SEMA4F, SENP7, SEPTIN2, SEPTIN7, SEPTIN8, SERF2, SERHL, SERINC5, SESN3, SETD2, SETD5, SETD6, SETX, SF3A1, SF3A2, SF3A3, SF3B4, SF3B5, SF3B6, SFPQ, SFR1, SFXN1, SFXN2,
SGIP1, SGO2, SGSM3, SH2B2, SH2D1B, SH2D5, SH3BP1, SH3RF1, SHISA2, SHISA5, SHOC2, SHROOM1, SIAE, SIK3, SIN3A, SIRAL2, SIRPA, SIT1, SIX3, SIX5, SKIC3, SLAIN2, SLC15A3, SLC16A1, SLC19A2,
SLC20A2, SLC25A16, SLC25A20, SLC25A24, SLC29A1, SLC2A1, SLC30A1, SLC30A6, SLC30A9, SLC33A2, SLC35B2, SLC35B4, SLC35E2A, SLC35F5, SLC38A9, SLC41A1, SLC41A3, SLC43A2, SLC45A3, SLC4A2, SLC52A1, SLC5A3, SLC61A1, SLC66A2, SLC6A6,
SLC7A6, SLC9A1, SLC9A8, SLC9D1, SLFN12, SLTM, SMAD2, SMAD7, SMARCA4, SMARCC1, SMARCC2, SMC6, SMG5, SMG6, SMG9, SMIM15, SMIM24, SMPD1, SMYD2, SNAP29, SNAPC5, SNCAIP, SNIP1, SNORA78, SNORD55,
SNRNP48, SNRPC, SNRPD1, SNRPD2, SNTB2, SNUPN, SNX17, SNX21, SNX3, SNX30, SNX9, SOAT2, SOCS4, SOCS5, SOD2, SON, SP1, SP140, SPAST, SPATA33, SPDYA, SPEG, SPG7, SPHK2, SPIRE2,
SPOP, SPPL3, SPRED2, SPRING1, SPRTN, SPSB3, SPTAN1, SPTBN4, SRC, SREBF2, SREK1IP1, SRFBP1, SRM, SRP54, SRP9, SRPRA, SRRM2, SRSF1, SRSF4, SRSF5, SRSF9, SS18L1, SS18L2, SSBP1, SSBP2,
SSC5D, SSH2, SSR4, SSU72, ST3GAL2, STAG1, STAM, STAP1, STARD3, STARD8, STAT1, STK11IP, STK16, STK26, STK35, STK38L, STK4, STK40, STOML1, STRADB, STRAP, STRIP2, STX16, STX18, STX6,
STX8, STXBP2, SUCLG1, SUGP1, SUN1, SUPT3H, SUPT4H1, SURF2, SUSD6, SUZ12, SV2A, SYCE2, SYF2, SYK, SYMPK, SYNE2, SYNGR4, SYNPO, SYNRG, SYPL1, SYS1, TAC4, TACC3, TADA1, TAF13,
TAF5, TAGAP, TALDO1, TAMALIN, TAOK3, TAPBP, TARS3, TASOR, TAX1BP1, TBC1D1, TBC1D10A, TBC1D20, TBC1D22A, TBC1D9, TBC1D9B, TBCC, TBP, TBX15, TBX2, TCEA2, TCF25, TCHP, TDG, TDP1, TDP2,
TECPR2, TEF, TENT4B, TERF1, TES, TESPA1, TFDP2, TFE3, TFEB, TFIP11, TFRC, TGIF2, TGS1, THAP1, THAP6, THEM6, THNSL1, THOC5, THOP1, THUMPD3, TIA1, TICRR, TIGD2, TIGD5, TIMM10B,
TIMM29, TIMM8B, TIPARP, TIPIN, TKT, TLCD1, TLCD3A, TLE3, TLE5, TLK2, TLR9, TM2D2, TM2D3, TMBIM6, TMCO1, TMED9, TMEM106B, TMEM106C, TMEM120B, TMEM123, TMEM127, TMEM128, TMEM143, TMEM14C, TMEM154,
TMEM161A, TMEM161B, TMEM165, TMEM167A, TMEM17, TMEM170B, TMEM175, TMEM181, TMEM185B, TMEM191C, TMEM192, TMEM203, TMEM208, TMEM214, TMEM223, TMEM240, TMEM260, TMEM33, TMEM35B, TMEM38A, TMEM59, TMEM87B, TMX1, TMX3, TNFRSF1A,
TNFSF9, TNKS2, TNNI2, TNNI3, TNRC6C, TOGARAM1, TOM1, TOMM70, TOP3B, TOPBP1, TOR1AIP2, TOR1B, TOX4, TP53BP2, TP53INP1, TP53RK, TPD52L2, TPGS1, TPP2, TPR, TPRA1, TPRKB, TPRN, TPST2, TPT1,
TRAF3, TRAF3IP2, TRAPPC5, TREM1, TREML2, TRIAP1, TRIB1, TRIM11, TRIM24, TRIM25, TRIM27, TRIM33, TRIM35, TRIM37, TRIM7, TRIOBP, TRIP10, TRIT1, TRMT1, TRMT10A, TRMT112, TRMT1L, TRMT2A, TRMT44, TRNT1,
TRPV2, TRUB1, TSC22D4, TSEN2, TSEN54, TSLIG1, TSLIG2, TSPAN32, TSPYL1, TTC14, TTC28, TTC3, TTC38, TTC7A, TTF1, TTLL4, TTPAL, TTYH2, TUBA8, TUBB2A, TUBG1, TUBGCP5, TUSC2, TUSC3, TWF2,
TWNK, TXLNB, TXNL4B, TXNRD2, TXNRD3, TYROBP, TYW1, U2AF2, UBAC2, UBAP1, UBC, UBE2D2, UBE2D3, UBE2F, UBE2G1, UBE2J2, UBE2K, UBE2N, UBE2Q2, UBN1, UBP1, UBR3, UBR4, UBR7, UBTD2,
UBXN1, UBXN4, UBXN7, UCHL3, UCHL5, UCP2, UGCG, UGT1A6, UHRF1, UNC119, UNC50, UNC93B1, UNKL, UPF2, UPF3A, UQCC4, USB1, USE1, USP1, USP10, USP16, USP37, USP4, USP8, USP9X,
USPL1, UTP14C, UTP23, UTP4, UVSSA, VAC14, VAMP1, VAMP3, VAMP4, VAPB, VARS1, VAV1, VAV3, VDAC1, VDAC2, VEGFC, VHL, VIPR2, VLDLR, VPS13B, VPS13C, VPS16, VPS18, VPS29, VPS35L,
VPS36, VPS37C, VPS72, VPS8, VRK1, VRK3, VSIR, WAC, WAPL, WASHC4, WBP1L, WDFY2, WDR11, WDR19, WDR41, WDR43, WDR48, WDR53, WDR55, WDR5B, WDR75, WDR90, WEE1, WHAMM, WIF1,
WLS, WNT3A, WRAP73, WRNIP1, WSB2, WWP2, XIAP, XPO5, XRCC6, XRN2, XYLB, YARS1, YARS2, YIF1B, YJU2, YPEL4, YPEL5, YRDC, YTHDC2, YTHDF3, YWHAB, YWHAE, YWHAH, YY1, ZBTB1,
ZBTB11, ZBTB12, ZBTB14, ZBTB17, ZBTB2, ZBTB41, ZBTB9, ZC2HC1A, ZC3H13, ZC3H15, ZC3H18, ZC3H4, ZCCHC2, ZCCHC7, ZDHHC13, ZDHHC2, ZFC3H1, ZFP1, ZFP28, ZFP3, ZFP90, ZFPM1, ZFR2, ZFYVE27, ZGPAT,
ZMYM6, ZNF148, ZNF184, ZNF202, ZNF208, ZNF212, ZNF235, ZNF263, ZNF274, ZNF276, ZNF282, ZNF296, ZNF317, ZNF326, ZNF341, ZNF346, ZNF384, ZNF397, ZNF398, ZNF444, ZNF446, ZNF462, ZNF48, ZNF511, ZNF512,
ZNF524, ZNF563, ZNF574, ZNF592, ZNF598, ZNF605, ZNF613, ZNF623, ZNF639, ZNF664, ZNF665, ZNF667, ZNF7, ZNF707, ZNF711, ZNF76, ZNF761, ZNF830, ZNF839, ZNF865, ZNF878, ZNHIT6, ZNRF2, ZSCAN12, ZSCAN2,
ZSWIM8, ZXDC, ZYX, ZZEF1

Gene set: SFPI1-20887958-HPC-7-MOUSE
Study: PMID:20887958
